Disease: ovarian dysgenesis 7
Species: Danio rerio
Database: Alliance of Genome Resources disease annotations
Description: A 46 XX gonadal dysgenesis that has material basis in homozygous mutation in the MRPS22 gene on chromosome 3q23.
Identifier: DOID:0080499
Synonyms: ODG7
Parent terms: is a autosomal recessive disease; is a 46 XX gonadal dysgenesis
Evidence codes: IEA electronic annotation

Associated genes (1):
- mrps22 (mitochondrial ribosomal protein S22): implicated via orthology, IEA based on MRPS22 (Hsa)
